Disease: Hypothyroidism due to TSH receptor mutations
Species: Homo sapiens
Database: Orphanet rare diseases and associated genes
Description: A type of primary congenital hypothyroidism, a permanent thyroid hormone deficiency that is present from birth due to thyroid resistance to TSH.
Identifier: ORPHA:90673
Parent terms: is a Primary congenital hypothyroidism without thyroid developmental anomaly

Associated genes (1):
- TSHR (thyroid stimulating hormone receptor): disease-causing germline mutation(s) (loss of function), PMID:19158199 PMID:20537182
